asymmetric cell division (GO:0008356)
Homo sapiens, miEAA, GO Annotations indirect mature

microRNAs (88):
hsa-miR-106a-5p, hsa-miR-106b-5p, hsa-miR-1227-3p, hsa-miR-1261, hsa-miR-129-5p, hsa-miR-1306-5p, hsa-miR-1343-3p, hsa-miR-150-5p, hsa-miR-17-5p, hsa-miR-186-3p, hsa-miR-1915-3p, hsa-miR-1976, hsa-miR-20a-5p, hsa-miR-20b-5p, hsa-miR-218-5p, hsa-miR-2861, hsa-miR-302a-3p, hsa-miR-302b-3p, hsa-miR-302c-3p, hsa-miR-302d-3p, hsa-miR-302e, hsa-miR-3116, hsa-miR-3194-3p, hsa-miR-3201, hsa-miR-3622a-5p,
hsa-miR-372-3p, hsa-miR-373-3p, hsa-miR-412-3p, hsa-miR-4269, hsa-miR-4279, hsa-miR-4438, hsa-miR-4503, hsa-miR-4715-3p, hsa-miR-4722-3p, hsa-miR-4726-3p, hsa-miR-4731-5p, hsa-miR-4740-3p, hsa-miR-4772-3p, hsa-miR-4791, hsa-miR-483-3p, hsa-miR-498-5p, hsa-miR-5001-3p, hsa-miR-5004-3p, hsa-miR-5089-5p, hsa-miR-512-3p, hsa-miR-519d-3p, hsa-miR-520a-3p, hsa-miR-520b-3p, hsa-miR-520c-3p, hsa-miR-520d-3p,
hsa-miR-520e-3p, hsa-miR-520g-3p, hsa-miR-520h, hsa-miR-526b-3p, hsa-miR-548az-5p, hsa-miR-548t-5p, hsa-miR-5589-5p, hsa-miR-615-3p, hsa-miR-619-5p, hsa-miR-629-5p, hsa-miR-6504-3p, hsa-miR-6506-5p, hsa-miR-660-3p, hsa-miR-661, hsa-miR-6715b-5p, hsa-miR-6727-3p, hsa-miR-6742-3p, hsa-miR-6747-3p, hsa-miR-6764-5p, hsa-miR-6767-3p, hsa-miR-6778-3p, hsa-miR-6783-3p, hsa-miR-6791-3p, hsa-miR-6792-5p, hsa-miR-6796-3p,
hsa-miR-6829-3p, hsa-miR-6836-3p, hsa-miR-6839-3p, hsa-miR-6840-3p, hsa-miR-6852-5p, hsa-miR-7151-3p, hsa-miR-7158-5p, hsa-miR-766-3p, hsa-miR-7850-5p, hsa-miR-8068, hsa-miR-93-3p, hsa-miR-93-5p, hsa-miR-939-3p
